nucleus organization
Gallus gallus, Gene Ontology annotations

A process that is carried out at the cellular level which results in the assembly, arrangement of constituent parts, or disassembly of the nucleus.

Identifier: GO:0006997
Synonyms: nuclear organisation; nuclear organization
Parent terms: is a organelle organization
Child terms with annotated genes: nuclear envelope organization (27); nuclear pore organization (11); nucleolus organization (7); spermatid nucleus differentiation (6); nuclear body organization (8); female pronucleus assembly (1); nuclear matrix organization (2); nuclear pore localization (6)
Aspect: biological process
Evidence codes: IBA biological aspect of ancestor; IEA electronic annotation

Genes annotated directly (1):
- SYNE2 (spectrin repeat containing nuclear envelope protein 2): involved in, IBA

Genes annotated directly: involved in, IEA (10):
- BIN1 (bridging integrator 1)
- CHMP1B (charged multivesicular body protein 1B)
- CHMP2A (charged multivesicular body protein 2A)
- CHMP2B (charged multivesicular body protein 2B)
- CHMP3 (charged multivesicular body protein 3)
- CHMP4C (charged multivesicular body protein 4C)
- CHMP5 (charged multivesicular body protein 5)
- CHMP7 (charged multivesicular body protein 7)
- VPS4A (vacuolar protein sorting 4 homolog A)
- VPS4B (vacuolar protein sorting 4 homolog B)

Further genes annotated to more specific terms (55):
TOR1B WEE2 A0A8V1ALD4 RNF8 USPL1 HABP4 BROX BEND3 SMARCA5 NUP107 AGFG1 TOR1A ANKLE2 DDX11 PIWIL1 NEMP1 SUN1 TARDBP WRAP53 NDC1 ACTR6 NUP35 LMNB2 CHD5 A0A8V0YZ16
ETS1 AHCTF1 SEH1L CHMP6 PYGO1 LMNAL VRK1 TMEM43 NUP98 LEMD2 SUN2 NUP153 DYRK3 LMNB1 SPAST NUP205 GAPDH LMNA TPR ZPR1 SERBP1 P15340 SIRT2 CHMP4B NUP133
AKAP8L SIRT1 LEMD3 LOC417192 FXR1
